Set: Toll receptor cascades
Species: Homo sapiens
Database: Enrichr library BioPlanet 2019
Set type: genes taking part in a curated pathway
Resource: https://tripod.nih.gov/bioplanet/

Genes (159):
AGER, APP, ATF1, ATF2, BTK, CD14, CD180, CDK1, CHUK, CNPY3, CREB1, CTSB, CTSK, CTSL, CTSS, DNM1, DNM2, DNM3, DUSP3, DUSP4, DUSP6, DUSP7, ECSIT, EEA1, EIF2AK2,
ELK1, FOS, HMGB1, HSP90B1, IKBKB, IKBKE, IKBKG, IRAK1, IRAK2, IRAK3, IRAK4, IRF3, IRF7, JUN, LBP, LGMN, LY86, LY96, MAP2K1, MAP2K2, MAP2K3, MAP2K4, MAP2K6, MAP2K7, MAP3K1,
MAP3K14, MAP3K7, MAP3K8, MAPK1, MAPK10, MAPK11, MAPK14, MAPK3, MAPK7, MAPK8, MAPK9, MAPKAPK2, MAPKAPK3, MEF2A, MEF2C, MYD88, NFKB1, NFKB2, NFKBIA, NFKBIB, NOD1, NOD2, PELI1, PELI2, PELI3,
PGLYRP1, PIK3C3, PIK3R4, PLCG2, PPARA, PPP2CA, PPP2CB, PPP2R1A, PPP2R1B, PPP2R5D, RBSN, RELA, RIPK1, RIPK2, RIPK3, RPS27A, RPS6KA1, RPS6KA2, RPS6KA3, RPS6KA5, S100A12, S100B, SAA1, SIGIRR, TAB1,
TAB2, TAB3, TBK1, TICAM1, TICAM2, TIRAP, TLR1, TLR10, TLR2, TLR3, TLR4, TLR5, TLR6, TLR7, TLR8, TLR9, TNFAIP3, TOLLIP, TRAF3, TRAF6, UBA52, UBB, UBC, UBE2A, UBE2B,
UBE2C, UBE2D1, UBE2D2, UBE2D3, UBE2D4, UBE2E1, UBE2E2, UBE2E3, UBE2F, UBE2G1, UBE2G2, UBE2H, UBE2I, UBE2J1, UBE2J2, UBE2K, UBE2L2, UBE2L3, UBE2L6, UBE2M, UBE2N, UBE2O, UBE2Q1, UBE2Q2, UBE2R2,
UBE2S, UBE2T, UBE2U, UBE2V1, UBE2V2, UBE2W, UBE2Z, UNC93B1, ZBP1
